Organism: Drosophila melanogaster
Source: Gene Ontology annotations
Aspect: molecular function
Evidence codes: IBA biological aspect of ancestor; ISS sequence or structural similarity

Genes annotated directly (3):
- Atg6 (Autophagy-related 6): enables, IBA
- chico (chico): enables, ISS
- InR (Insulin-like receptor): enables, ISS

Further genes annotated to more specific terms (2):
Rab21, Sbf

GO term: phosphatidylinositol 3-kinase binding
Binding to a phosphatidylinositol 3-kinase, any enzyme that catalyzes the addition of a phosphate group to an inositol lipid at the 3' position of the inositol ring.
Identifier: GO:0043548
Synonyms: phosphoinositide 3-kinase binding; PI3K binding
Parent terms: is a protein binding
Child terms with annotated genes: phosphatidylinositol 3-kinase catalytic subunit binding (2)
